Organism: Mus musculus
Source: MSigDB 2026.2.Mm, Mammalian Phenotype Ontology

Members (5):
Mc3r Bcat2 Abhd6 Zbtb20 C1qtnf9

Gene list: MP_ABNORMAL_CIRCULATING_RESISTIN_LEVEL
any anomaly in the blood concentration of this cysteine-rich peptide hormone, derived from adipose tissue, that is implicated in the modulation of insulin activity, energy, glucose, and lipid homeostasis
Exact source: MP:0014572
